DGIdb Drug Targets 2026
Organism: Homo sapiens
Source: Harmonizome
Sets of proteins targeted by drugs by data aggregation

IL15RA, IL2RG, IL2RB (NOGAPENDEKIN ALFA INBAKICEPT)
PTGER2 (OMIDENEPAG)
PTGDR2 (13,14-DIHYDRO-15-KETO-PGF2Α)
SSTR5 (BIM 23268)
CBX1, VDR, EHMT2 (CYSTAMINE; An organic disulfide obtgained by oxidative dimerisation of cysteamine. (Chemical Entities of Biological Interest Ontology, CHEBI_78757))
FOLH1 (CAPROMAB)
FLT3 (QUIZARTINIB DIHYDROCHLORIDE)
KISS1R ([D-TYR-14C]TAK-448)
CCL22, CD9, STAT6, PLG, FCGR3A, MAPK8 (RECOMBINANT EOTAXIN)
CDK6, CDK4 (BSJ-03-123)
IKBKB (IMD-1041)
GRM1, GRIN1, GRIN2A (PHILANTHOTOXIN 343)
CETP (MK-8262)
KDM4A, EHMT2 (GLUTAMIC ACID HYDROCHLORIDE)
KMT5A, CDK4, CDK2 (CDK4 INHIBITOR III)
TNF (MEROPENEM ANHYDROUS)
CA12, CA4, CA2, CA1 (ACETAZOLAMIDE SODIUM)
GDF15, MAPK14, PTGS2, VDR (SULINDAC SULFIDE; An aryl sulfide that is a metabolite of sulindac. A non-steroidal anti-inflammatory drug, which also has anticancer activity. (Chemical Entities of Biological Interest Ontology, CHEBI_75408))
EHMT2 (L-MIMOSINE)
NR3C1 (BETAMETHASONE ACETATE)
GSK3A, GSK3B (CHIR-98014)
HNF4A, HTR1A (ALVERINE)
MCM8 (ATL-104)
DDR1 (COMPOUND 6J [PMID: 27219676])
CDA (CEDAZURIDINE)
GGPS1 (COMPOUND 14 [PMID: 18800762])
TBXA2R (10,10-DIFLUORO TXA2)
CHRM1, CHRM5, CHRM4, CHRM2, CHRM3 (GLYCOPYRRONIUM)
GALP, GRP, KCNJ3, FGF2, MYC, PIK3CG (RECOMBINANT THYROID-STIMULATING HORMONE)
ZRSR2, U2AF1, SRSF2, SF3B1 (H3B-8800)
